Organism: Homo sapiens
Source: Harmonizome dataset GO Biological Process Annotations
Set type: biological process
Association: gene-biological process associations from curated gene annotations
Measurement: association by literature curation

Genes (55):
IL6ST, LIF, CCL5, LEP, JAK2, GH1, CAV1, ISL1, IL2, TNFRSF1A, CTF1, KIT, IGF1, IL22RA2, HES5, PPP2CA, GHR, SOCS1, FLT3, LCK, IL12B, IL6, IL23R, IFNG, OSM,
IL13, IFNL1, IL15, IL23A, HES1, IL6R, ERBB4, IL21, CD40, IL20, ARL2BP, IL18, FGFR3, IFNA2, CSF2, LYN, IL4, EPO, CLCF1, NF2, CSF1R, HPX, PTPN2, CRLF1, IL12A,
IL31RA, IL3, PPP2R1A, IL24, CNTF

Gene set: regulation of tyrosine phosphorylation of stat protein
Any process that modulates the frequency, rate or extent of the introduction of a phosphate group to a tyrosine residue of a STAT (Signal Transducer and Activator of Transcription) protein. (Gene Ontology, GO_0042509)
Link: http://amigo.geneontology.org/amigo/term/GO:0042509
